Organism: Homo sapiens
Source: miEAA, KEGG mature

microRNAs (685):
hsa-miR-6086, hsa-miR-4685-3p, hsa-miR-5189-5p, hsa-miR-3116, hsa-miR-4485-5p, hsa-miR-574-5p, hsa-miR-9-5p, hsa-miR-548aw, hsa-miR-6753-5p, hsa-miR-5186, hsa-miR-548aj-3p, hsa-miR-3671, hsa-miR-24-3p, hsa-miR-6127, hsa-miR-6869-5p, hsa-miR-6763-5p, hsa-miR-3662, hsa-miR-495-3p, hsa-miR-377-5p, hsa-miR-4297, hsa-miR-1224-3p, hsa-miR-3183, hsa-miR-3150a-5p, hsa-miR-3156-5p, hsa-miR-4487,
hsa-miR-500b-3p, hsa-miR-3150b-5p, hsa-miR-6815-5p, hsa-miR-5197-5p, hsa-miR-1343-5p, hsa-miR-3714, hsa-miR-1285-3p, hsa-miR-3941, hsa-miR-520e-3p, hsa-miR-658, hsa-miR-3145-5p, hsa-miR-6849-3p, hsa-miR-526b-3p, hsa-miR-186-3p, hsa-miR-372-3p, hsa-miR-589-3p, hsa-miR-6807-5p, hsa-miR-618, hsa-miR-6499-3p, hsa-miR-485-5p, hsa-miR-548b-3p, hsa-miR-136-3p, hsa-miR-20a-5p, hsa-miR-3664-3p, hsa-miR-3666,
hsa-miR-3202, hsa-miR-122-5p, hsa-miR-30c-2-3p, hsa-miR-545-5p, hsa-miR-670-5p, hsa-miR-5010-3p, hsa-miR-6891-3p, hsa-miR-4739, hsa-miR-30c-1-3p, hsa-miR-8085, hsa-miR-5011-5p, hsa-miR-1296-5p, hsa-miR-4533, hsa-miR-5192, hsa-miR-382-3p, hsa-miR-30b-5p, hsa-miR-4428, hsa-miR-3689b-3p, hsa-miR-548g-5p, hsa-miR-3920, hsa-miR-513b-5p, hsa-miR-1273h-5p, hsa-miR-335-3p, hsa-let-7a-5p, hsa-miR-15a-5p,
hsa-let-7f-2-3p, hsa-miR-214-3p, hsa-miR-520g-3p, hsa-miR-92a-3p, hsa-miR-513b-3p, hsa-miR-3163, hsa-miR-3125, hsa-miR-3672, hsa-miR-6793-3p, hsa-miR-3158-5p, hsa-miR-148a-3p, hsa-miR-5589-5p, hsa-miR-558, hsa-miR-1180-5p, hsa-miR-5690, hsa-miR-491-5p, hsa-miR-1236-3p, hsa-miR-1468-3p, hsa-miR-20b-3p, hsa-miR-519c-3p, hsa-miR-1910-3p, hsa-miR-5787, hsa-miR-6133, hsa-miR-4643, hsa-miR-3679-3p,
hsa-miR-593-5p, hsa-miR-129-5p, hsa-miR-4684-5p, hsa-miR-4756-5p, hsa-miR-6754-5p, hsa-miR-613, hsa-miR-708-5p, hsa-miR-4649-3p, hsa-miR-4441, hsa-miR-6856-5p, hsa-miR-3137, hsa-miR-342-3p, hsa-miR-6865-3p, hsa-miR-767-5p, hsa-miR-4524b-3p, hsa-miR-4651, hsa-miR-1304-3p, hsa-miR-6511a-5p, hsa-miR-132-3p, hsa-miR-4663, hsa-miR-924, hsa-miR-138-2-3p, hsa-miR-378a-5p, hsa-miR-6781-5p, hsa-miR-7703,
hsa-miR-4733-5p, hsa-miR-26a-2-3p, hsa-miR-4710, hsa-miR-6878-5p, hsa-miR-452-3p, hsa-miR-4695-5p, hsa-miR-5691, hsa-miR-1255b-2-3p, hsa-miR-342-5p, hsa-miR-302d-3p, hsa-miR-922, hsa-miR-138-1-3p, hsa-miR-148b-3p, hsa-miR-4698, hsa-miR-424-5p, hsa-miR-6831-5p, hsa-miR-4662a-3p, hsa-miR-4724-5p, hsa-miR-744-3p, hsa-miR-6865-5p, hsa-miR-6760-5p, hsa-miR-4279, hsa-miR-4307, hsa-miR-6801-3p, hsa-miR-6781-3p,
hsa-miR-6811-3p, hsa-miR-4445-5p, hsa-miR-141-5p, hsa-miR-100-5p, hsa-miR-4445-3p, hsa-miR-548al, hsa-miR-3124-3p, hsa-miR-544a, hsa-miR-6720-5p, hsa-miR-8485, hsa-miR-3160-3p, hsa-miR-377-3p, hsa-miR-298, hsa-miR-6797-5p, hsa-miR-296-5p, hsa-miR-4466, hsa-miR-1184, hsa-miR-4308, hsa-miR-2117, hsa-miR-3978, hsa-miR-153-5p, hsa-miR-4433a-3p, hsa-miR-449c-5p, hsa-miR-4292, hsa-miR-5692c,
hsa-miR-4320, hsa-miR-152-3p, hsa-miR-548x-3p, hsa-miR-367-5p, hsa-miR-2355-5p, hsa-miR-210-5p, hsa-miR-4728-5p, hsa-miR-92a-2-5p, hsa-miR-106a-5p, hsa-miR-30d-5p, hsa-miR-6848-5p, hsa-miR-3927-3p, hsa-miR-3928-3p, hsa-miR-718, hsa-miR-324-3p, hsa-miR-6128, hsa-miR-373-3p, hsa-miR-874-5p, hsa-miR-6852-5p, hsa-miR-365b-3p, hsa-miR-1185-2-3p, hsa-miR-4254, hsa-miR-216b-3p, hsa-miR-302c-3p, hsa-miR-520c-3p,
hsa-miR-6873-3p, hsa-miR-6873-5p, hsa-miR-182-3p, hsa-miR-520a-5p, hsa-miR-532-5p, hsa-miR-4793-3p, hsa-miR-374a-5p, hsa-miR-6757-5p, hsa-miR-4480, hsa-miR-634, hsa-miR-567, hsa-miR-512-3p, hsa-miR-365a-3p, hsa-miR-4530, hsa-miR-5700, hsa-miR-3142, hsa-miR-6859-5p, hsa-miR-4644, hsa-miR-1245b-3p, hsa-miR-4802-3p, hsa-miR-5689, hsa-miR-633, hsa-miR-7110-3p, hsa-miR-5100, hsa-miR-650,
hsa-miR-202-3p, hsa-miR-302e, hsa-miR-7515, hsa-miR-17-5p, hsa-miR-4763-5p, hsa-miR-410-3p, hsa-miR-1257, hsa-miR-3690, hsa-miR-5579-3p, hsa-miR-875-3p, hsa-miR-548av-5p, hsa-miR-17-3p, hsa-miR-4682, hsa-miR-4667-3p, hsa-miR-4786-5p, hsa-miR-4488, hsa-miR-215-5p, hsa-miR-4324, hsa-miR-3689c, hsa-miR-6130, hsa-miR-1272, hsa-miR-8057, hsa-miR-3187-5p, hsa-miR-519b-3p, hsa-miR-659-3p,
hsa-miR-615-3p, hsa-miR-766-3p, hsa-miR-607, hsa-miR-561-5p, hsa-miR-6767-3p, hsa-miR-4776-3p, hsa-miR-6129, hsa-miR-6089, hsa-miR-6742-5p, hsa-miR-4486, hsa-miR-6770-5p, hsa-miR-6811-5p, hsa-miR-612, hsa-miR-383-5p, hsa-miR-6778-3p, hsa-miR-6833-3p, hsa-miR-548q, hsa-miR-8068, hsa-miR-1250-3p, hsa-miR-1299, hsa-miR-6501-3p, hsa-miR-378j, hsa-let-7b-5p, hsa-miR-548aj-5p, hsa-miR-369-3p,
hsa-miR-6892-3p, hsa-miR-6734-3p, hsa-miR-6838-5p, hsa-miR-744-5p, hsa-miR-193b-3p, hsa-miR-6499-5p, hsa-let-7d-5p, hsa-miR-326, hsa-miR-20a-3p, hsa-miR-3194-3p, hsa-miR-22-3p, hsa-miR-4500, hsa-miR-4306, hsa-miR-5688, hsa-miR-6084, hsa-miR-6787-3p, hsa-miR-6808-5p, hsa-miR-6516-5p, hsa-miR-204-3p, hsa-miR-100-3p, hsa-miR-429, hsa-miR-29a-5p, hsa-miR-4313, hsa-miR-1229-3p, hsa-miR-6877-3p,
hsa-miR-4708-3p, hsa-miR-940, hsa-miR-382-5p, hsa-miR-1343-3p, hsa-miR-4641, hsa-miR-4793-5p, hsa-miR-8066, hsa-miR-550a-5p, hsa-miR-1271-3p, hsa-let-7i-5p, hsa-miR-449b-3p, hsa-miR-195-5p, hsa-miR-569, hsa-miR-5692a, hsa-miR-6809-5p, hsa-miR-6810-3p, hsa-miR-4677-5p, hsa-miR-26a-1-3p, hsa-miR-6813-3p, hsa-miR-510-5p, hsa-let-7c-5p, hsa-miR-761, hsa-miR-4789-3p, hsa-miR-4273, hsa-miR-6731-3p,
hsa-miR-3150b-3p, hsa-miR-590-3p, hsa-miR-5694, hsa-miR-647, hsa-miR-6511b-5p, hsa-miR-4457, hsa-miR-147a, hsa-miR-520h, hsa-miR-548f-5p, hsa-miR-4263, hsa-miR-4438, hsa-miR-1249-5p, hsa-miR-4252, hsa-miR-660-3p, hsa-miR-192-3p, hsa-miR-7113-5p, hsa-miR-6769a-3p, hsa-miR-302a-3p, hsa-miR-142-3p, hsa-miR-3677-3p, hsa-miR-4697-3p, hsa-miR-8054, hsa-miR-4270, hsa-miR-128-2-5p, hsa-miR-497-5p,
hsa-miR-302f, hsa-miR-6860, hsa-miR-3613-3p, hsa-miR-942-3p, hsa-miR-2682-5p, hsa-miR-30e-5p, hsa-miR-30b-3p, hsa-miR-210-3p, hsa-miR-27a-5p, hsa-miR-6771-5p, hsa-miR-543, hsa-miR-15b-3p, hsa-miR-4722-3p, hsa-miR-608, hsa-miR-19a-3p, hsa-miR-3646, hsa-miR-6752-3p, hsa-miR-596, hsa-miR-15b-5p, hsa-miR-6731-5p, hsa-miR-4505, hsa-miR-4294, hsa-miR-890, hsa-miR-6867-5p, hsa-miR-6832-5p,
hsa-miR-548n, hsa-miR-103a-3p, hsa-miR-3152-5p, hsa-miR-3120-3p, hsa-miR-33b-3p, hsa-miR-3619-5p, hsa-miR-887-5p, hsa-miR-548at-5p, hsa-miR-2054, hsa-miR-514b-5p, hsa-miR-214-5p, hsa-miR-1205, hsa-miR-466, hsa-miR-1200, hsa-miR-26b-5p, hsa-miR-301a-3p, hsa-miR-6791-5p, hsa-miR-5692b, hsa-miR-374b-5p, hsa-miR-7161-3p, hsa-miR-4478, hsa-miR-519e-3p, hsa-miR-6812-5p, hsa-miR-3180-5p, hsa-miR-1247-3p,
hsa-miR-6893-5p, hsa-miR-18b-5p, hsa-miR-7152-5p, hsa-miR-25-5p, hsa-miR-93-5p, hsa-miR-5007-5p, hsa-miR-576-5p, hsa-miR-508-5p, hsa-miR-6514-3p, hsa-miR-6773-5p, hsa-miR-600, hsa-miR-551a, hsa-miR-561-3p, hsa-miR-216a-5p, hsa-miR-1295b-3p, hsa-miR-153-3p, hsa-miR-6512-3p, hsa-miR-4784, hsa-miR-6724-5p, hsa-miR-6744-3p, hsa-miR-6817-3p, hsa-miR-515-3p, hsa-miR-6829-3p, hsa-miR-1245b-5p, hsa-miR-6747-5p,
hsa-miR-532-3p, hsa-miR-4697-5p, hsa-miR-5191, hsa-miR-1-3p, hsa-miR-411-5p, hsa-miR-6878-3p, hsa-miR-6728-5p, hsa-miR-4782-5p, hsa-miR-3691-3p, hsa-miR-665, hsa-miR-548ae-3p, hsa-miR-4731-5p, hsa-let-7e-5p, hsa-miR-378g, hsa-miR-661, hsa-miR-5588-3p, hsa-miR-3944-5p, hsa-miR-30c-5p, hsa-miR-98-5p, hsa-miR-6742-3p, hsa-miR-4772-3p, hsa-miR-520d-3p, hsa-miR-4314, hsa-miR-6819-3p, hsa-miR-6840-3p,
hsa-miR-200c-3p, hsa-miR-6884-5p, hsa-miR-3189-3p, hsa-miR-7156-3p, hsa-miR-330-5p, hsa-miR-4740-3p, hsa-miR-33a-5p, hsa-miR-3919, hsa-miR-4646-5p, hsa-miR-320a-3p, hsa-miR-206, hsa-miR-455-3p, hsa-miR-107, hsa-miR-4723-3p, hsa-miR-6769b-3p, hsa-miR-5581-5p, hsa-miR-6788-5p, hsa-miR-7151-3p, hsa-miR-1225-3p, hsa-miR-6780a-5p, hsa-miR-7156-5p, hsa-miR-4732-5p, hsa-miR-675-5p, hsa-miR-3916, hsa-miR-6804-5p,
hsa-miR-3929, hsa-miR-4638-3p, hsa-miR-6785-5p, hsa-miR-223-5p, hsa-miR-203a-5p, hsa-miR-198, hsa-miR-877-5p, hsa-miR-6825-5p, hsa-miR-6746-5p, hsa-miR-302b-3p, hsa-miR-6736-3p, hsa-miR-525-5p, hsa-miR-6818-5p, hsa-miR-1286, hsa-miR-6861-5p, hsa-miR-4482-3p, hsa-miR-2861, hsa-miR-8055, hsa-miR-4458, hsa-miR-431-5p, hsa-miR-520a-3p, hsa-miR-4536-3p, hsa-miR-4510, hsa-miR-4286, hsa-miR-4722-5p,
hsa-miR-3154, hsa-miR-642b-5p, hsa-miR-4678, hsa-miR-6500-3p, hsa-miR-3175, hsa-miR-4446-5p, hsa-miR-6846-5p, hsa-miR-512-5p, hsa-miR-8084, hsa-miR-519d-3p, hsa-miR-3663-3p, hsa-miR-939-5p, hsa-miR-4671-5p, hsa-miR-18a-3p, hsa-miR-3922-5p, hsa-miR-181c-5p, hsa-miR-6716-5p, hsa-miR-4766-5p, hsa-miR-548j-3p, hsa-miR-520b-3p, hsa-miR-6814-5p, hsa-miR-421, hsa-miR-483-5p, hsa-miR-4664-5p, hsa-miR-6739-3p,
hsa-miR-190a-3p, hsa-miR-6791-3p, hsa-miR-6809-3p, hsa-miR-301b-3p, hsa-miR-4295, hsa-miR-934, hsa-miR-548am-3p, hsa-miR-7855-5p, hsa-miR-20b-5p, hsa-miR-34b-5p, hsa-miR-125b-2-3p, hsa-miR-3065-3p, hsa-miR-4287, hsa-miR-299-5p, hsa-miR-2682-3p, hsa-miR-4709-5p, hsa-miR-4768-3p, hsa-miR-551b-3p, hsa-miR-5187-5p, hsa-miR-6737-5p, hsa-miR-124-3p, hsa-miR-4753-3p, hsa-miR-6802-5p, hsa-miR-101-3p, hsa-miR-3130-3p,
hsa-miR-1237-5p, hsa-miR-9500, hsa-miR-5089-5p, hsa-miR-495-5p, hsa-miR-505-3p, hsa-miR-670-3p, hsa-miR-6864-3p, hsa-miR-1266-3p, hsa-miR-4762-5p, hsa-miR-381-5p, hsa-miR-4691-3p, hsa-miR-597-3p, hsa-miR-6776-5p, hsa-miR-4689, hsa-miR-3667-3p, hsa-miR-5582-5p, hsa-miR-6836-3p, hsa-miR-3910, hsa-miR-6847-3p, hsa-miR-1267, hsa-miR-605-3p, hsa-miR-5093, hsa-miR-4284, hsa-miR-548k, hsa-miR-6842-3p,
hsa-miR-149-3p, hsa-miR-6883-5p, hsa-miR-454-3p, hsa-miR-603, hsa-miR-4799-5p, hsa-miR-6072, hsa-miR-548ah-3p, hsa-miR-183-5p, hsa-miR-519a-3p, hsa-miR-6779-5p, hsa-miR-3200-3p, hsa-miR-181a-5p, hsa-miR-7160-3p, hsa-miR-5684, hsa-miR-4455, hsa-miR-4757-5p, hsa-miR-6506-5p, hsa-let-7g-5p, hsa-miR-219b-3p, hsa-miR-4468, hsa-miR-144-3p, hsa-miR-6501-5p, hsa-miR-6758-5p, hsa-miR-550a-3-5p, hsa-miR-4661-3p,
hsa-miR-513c-5p, hsa-miR-4423-3p, hsa-miR-335-5p, hsa-miR-3689a-3p, hsa-miR-152-5p, hsa-miR-4789-5p, hsa-miR-2115-3p, hsa-miR-181b-5p, hsa-miR-4642, hsa-miR-548aq-3p, hsa-miR-544b, hsa-miR-3184-3p, hsa-miR-181d-5p, hsa-miR-130a-3p, hsa-miR-3143, hsa-miR-1827, hsa-miR-150-5p, hsa-miR-302a-5p, hsa-miR-212-5p, hsa-miR-34a-5p, hsa-miR-128-1-5p, hsa-miR-122b-5p, hsa-let-7f-5p, hsa-miR-1228-3p, hsa-miR-4423-5p,
hsa-miR-16-5p, hsa-miR-1277-5p, hsa-miR-10a-5p, hsa-miR-383-3p, hsa-miR-205-5p, hsa-miR-3178, hsa-miR-1233-3p, hsa-miR-3150a-3p, hsa-miR-155-5p, hsa-miR-30a-5p, hsa-miR-1252-3p, hsa-miR-375-3p, hsa-miR-6805-3p, hsa-miR-6871-5p, hsa-miR-130b-3p, hsa-miR-6839-5p, hsa-miR-548x-5p, hsa-miR-192-5p, hsa-miR-2278, hsa-miR-1321, hsa-miR-7114-3p, hsa-miR-5188, hsa-miR-516b-5p, hsa-miR-122-3p, hsa-miR-873-5p,
hsa-miR-7159-3p, hsa-miR-6727-3p, hsa-miR-6819-5p, hsa-miR-4291, hsa-miR-6858-5p, hsa-miR-802, hsa-miR-3185, hsa-miR-619-5p, hsa-miR-7160-5p, hsa-miR-185-5p, hsa-miR-5701, hsa-miR-4787-5p, hsa-miR-130b-5p, hsa-miR-106b-5p, hsa-miR-200b-3p, hsa-miR-3612, hsa-miR-939-3p, hsa-miR-7-5p, hsa-miR-3942-3p, hsa-miR-7977, hsa-miR-4768-5p, hsa-miR-1913, hsa-miR-6894-3p, hsa-miR-877-3p, hsa-miR-627-3p,
hsa-miR-6783-3p, hsa-miR-3937, hsa-miR-331-3p, hsa-miR-8064, hsa-miR-5706, hsa-miR-4650-3p, hsa-miR-1185-1-3p, hsa-miR-19b-3p, hsa-miR-639, hsa-miR-29b-2-5p

microRNA set: SNARE interactions in vesicular transport
